Gene list: notch binding
Species: Homo sapiens
Database: Harmonizome dataset GO Molecular Function Annotations 2015
Description: Interacting selectively and non-covalently with the Notch (N) protein, a surface receptor. (Gene Ontology, GO_0005112)
Link: http://amigo.geneontology.org/amigo/term/GO:0005112
Set type: molecular function

Genes (15):
AAK1, ADAM17, CHAC1, DLL1, DLL3, DLL4, DNER, DTX1, EGFL7, GALNT11, HIF1AN, JAG1, JAG2, NCOR2, SNW1
